# X-linked dystonia-parkinsonism

Organism: Homo sapiens
Source: GenCC gene-disease validity submissions

Genes (1):
- TAF1 (TATA-box binding protein associated factor 1): strong (x-linked, Ambry Genetics); moderate (x-linked, Genomics England PanelApp); limited (unknown, Labcorp Genetics (formerly Invitae)) PMID:17273961 PMID:31116117; supportive (x-linked, Orphanet); 1 more

Identifier: MONDO:0010747
